# virilization

Organism: Homo sapiens
Source: Harmonizome dataset GeneRIF Biological Term Annotations
Set type: biological term
Association: gene-biological term associations from literature-supported statements describing functions of genes
Measurement: association by literature curation

Genes (7):
- AR (androgen receptor)
- CYP11B1 (cytochrome P450 family 11 subfamily B member 1)
- CYP19A1 (cytochrome P450 family 19 subfamily A member 1)
- CYP21A2 (cytochrome P450 family 21 subfamily A member 2)
- FSHB (follicle stimulating hormone subunit beta)
- NR1I3 (nuclear receptor subfamily 1 group I member 3)
- SRD5A2 (steroid 5 alpha-reductase 2)
